Transcription factor: ZGLP1 (zinc finger GATA like protein 1)
Species: Homo sapiens
Database: ChEA3 tissue library, endocrine glands
Content: genes co-expressed with the factor in samples of this tissue

Co-expressed genes (300):
BEST2, HOXD10, RP11-65N13.6, RP11-129B9.1, RPL6P25, RPS15AP12, RP11-295H24.3, NPM1P35, FAUP2, ACTG1P19, PCDHB18P, SUGT1P2, RANP4, WASH4P, RPS4XP9, RP11-277P12.6, DNAJC5G, RP3-399J4.2, AC108039.1, RPL5P12, CXorf58, RPL23AP24, DDX50, PAX3, RPS24P13,
DDX50P2, SHC1P2, CKLF-CMTM1, RPL12P34, PRG4, SLC8A3, ZDHHC22, SPATA22, PXDNL, RP11-349N19.2, RP13-580B18.2, RP11-266L9.1, GNMT, RP11-138H8.4, GARIN1B, BCAT2, PCDHB17P, OR8B6P, RP11-560B16.5, GABARAPL3, OR13C3, HERC2P7, DRGX, RPS24P17, SPO11,
RP5-994D16.12, RP11-366M4.17, RPS3AP1, RP11-123M21.2, HORMAD2, AC098831.4, RP11-1072N2.2, RIT1, HMGA1P3, FHP1, OR3A1, ENSAP1, RP11-6B6.3, RP11-467L19.8, CYLC2, RP3-514P16.1, RP11-603B24.1, HNRNPA3P12, MTND1P32, SYNGR4, TPI1P1, MTMR8, CACNG2, OR8B7P, RP11-149F8.3,
RP5-1107A17.2, RPL23AP28, HSPD1P11, TEN1-CDK3, HORMAD1, RP5-890O15.3, SLC6A20, DBNDD1, AC115617.2, RPL23AP62, SMC1B, UBTFL9, RP11-177B4.1, DNMT3L, LINC03042, CH17-5A7.1, TMEM39A, CCR6, IQCB1, APELA, RPSAP29, RP11-307L3.2, RRAGB, MGAT4EP, TEN1,
SCN11A, TNNI3K, RPSAP18, RP11-257K9.8, TBX6, AC008686.1, TCP11, TBX5, TPM3P9, PCDHB5, AL360294.1, RAD51AP2, DRC7, RLN2, EGLN3, DCAF4L2, RP11-290L7.5, RPSAP53, RP1-89D4.1, RBM8B, FGF18, CFAP410, LY6G5B, RPS6P21, AL928654.7,
SEC11A, TPM3P8, RP11-307P22.1, PRR16, CFAP210, LAMB4, APOBEC3G, FMNL1, RP11-567M21.3, CABP4, PAGE2B, SLC18A2, ANP32BP3, AL592183.1, BACH2, RP11-680E19.1, KCNMB1, SCGB2A2, FH, RUNX3, TINCR, SVOP, C22orf46P, RP11-941H19.1, RP11-592N21.1,
H2AC1, RP11-46H11.2, GTF2H1, CCNB1IP1, TAFA3, RPS6KL1, CLIC1P1, SMG8, TP73, OTUD6B, AC009487.6, POLL, VDAC1P11, OFD1, RP11-57G10.1, LTA, REEP1, RP11-492D6.3, LA16C-306E5.1, LRRC46, RP11-43P5.1, LINC00933, ARSG, ANAPC10, C10orf95,
RP11-1113L8.6, SUMO2P7, GAPDHP51, LRRC34, LRRC37A9P, AARD, TERB1, PRAME, C1QBP, SOHLH2, TPM4P1, LRRC4C, ACSM6, C3orf18, ELAVL1, RP11-762H8.2, SRSF3, BTF3P13, DNAH3, KLRK1, AADAT, ARHGAP42P5, FBXO45, PPIAP28, RP1-27O5.3,
NPM1P52, ADH6, RPL31P2, EIF4A1P7, RP11-446E24.4, AXDND1, BUB1, PRRG3, NANOGP1, CEP162, SCFD2, FMR1NB, AC009302.2, RADIL, SUN3, LUZP4, CGRRF1, PIGB, IL12B, PTGER3, IMPDH1P4, SLC22A3, RP11-422P24.9, FGF23, FHIT,
UCKL1, SUSD5, RP11-760D2.7, RP11-29H23.5, AC104308.2, RP11-72B4.2, OTC, ZNF461, IL10, LYPD4, APOO, EIF4A1P8, CNBD2, ACTG1P1, ALOX12, RPL29P22, FADS6, DUX4L19, OPN1MW3, KCNJ15, IL40, TMEM109, AC023283.1, AC073055.2, MCTS2,
TFB1M, CRYBA1, NUDT17, RSPO2, SH2D1B, COQ3, TCL1B, H3P12, CYP2F2P, ARGFXP2, CPAP, SLC25A52, RPGRIP1, LRIT3, RBFOX3, RP11-290O12.1, GAPDHP25, RPL23AP44, RP11-462B18.1, PSMC6, AKR1B1P7, CCDC28A-AS1, MORF4, RP11-1212A22.4, ONECUT3,
PRIM1, HIF3A, COG7, RP11-29O13.1, RP3-334F4.2, GTF3C2, SLC25A48, KNL1, DDX4, NDUFC2-KCTD14, RPL37P6, SPEF2, DNAJC21, ST13P5, CHMP4B, MFSD1P1, RP4-706A16.3, REG3A, AC005086.2, CNPY3, CACYBPP2, NCR1, RP11-69L16.3, RP11-335F8.2, ANKRD16
